# lipid storage

Organism: Xenopus laevis
Source: Gene Ontology annotations
Aspect: biological process
Evidence codes: IEA electronic annotation

The accumulation and maintenance in cells or tissues of lipids, compounds soluble in organic solvents but insoluble or sparingly soluble in aqueous solvents. Lipid reserves can be accumulated during early developmental stages for mobilization and utilization at later stages of development.

Genes annotated directly: acts upstream of or within, IEA (6):
- bscl2.L (Berardinelli-Seip congenital lipodystrophy 2 (seipin) L homeolog)
- fitm1.L (fat storage-inducing transmembrane protein 1 L homeolog)
- fitm2.L (fat storage-inducing transmembrane protein 2 L homeolog)
- ldah.L (lipid droplet associated hydrolase L homeolog)
- fitm1.S (fat storage-inducing transmembrane protein 1 S homeolog)
- cidea.S (cell death inducing DFFA like effector a S homeolog)

Further genes annotated to more specific terms (4):
- ldaf1.S (lipid droplet assembly factor 1 S homeolog)
- zfyve1.L (zinc finger FYVE-type containing 1 L homeolog)
- ldaf1.L (lipid droplet assembly factor 1 L homeolog)
- aup1.S (AUP1, lipid droplet regulating VLDL assembly factor S homeolog)

Identifier: GO:0019915
Synonyms: lipid retention; retention of lipids; sequestration of lipids; storage of lipids
Parent terms: is a nutrient storage
Child terms with annotated genes: lipid droplet formation (6)
